Organism: Drosophila melanogaster
Source: FlyEnrichr library GO Molecular Function 2018
Set type: genes annotated to a Gene Ontology molecular function

Genes (70):
Or85e, Or42a, Or35a, Or85d, Or74a, Or98a, Or85b, Or30a, Or49a, Or59a, Ir76b, Or19a, Or71a, Or43b, Or33a, Or85a, Or65c, Or65a, Or85c, Ir92a, Or24a, Orco, Or7a, Or67a, Or2a,
Or82a, Or83c, Or23a, Or63a, Or22b, Or59c, Or45b, Or59b, Or9a, Or67c, Or43a, Or10a, Or92a, Or88a, Or22a, Or83a, Or94a, Or98b, Or67b, Or46a, Or33c, Ir8a, Or13a, Or22c, Ir25a,
Or56a, Ir76a, Or49b, Or45a, Gr63a, Or69a, Or85f, Ir64a, Or47a, Or67d, Ir75a, Or33b, Or47b, Or65b, Or1a, Or19b, Or94b, Ir84a, Gr21a, Or42b

Gene list: olfactory receptor activity (GO:0004984)
